# xeroderma pigmentosum

Organism: Homo sapiens
Source: Alliance of Genome Resources disease annotations
Evidence codes: IAGP association of genotype and phenotype; IEA electronic annotation

A syndrome that is characterized by a deficiency in the ability to repair ultraviolet damage that has material basis in autosomal recessive inheritance of DNA repair.

Associated genes (10):
- ERCC2 (ERCC excision repair 2, TFIIH core complex helicase subunit): implicated via orthology, IEA based on RAD3 (Sce), Xpd (Dme) | implicated, IAGP PMID:7849702
- DDB2 (damage specific DNA binding protein 2): implicated, IAGP PMID:8798680
- TERF2 (telomeric repeat binding factor 2): implicated via orthology, IEA based on Terf2 (Mmu)
- XPC (XPC complex subunit, DNA damage recognition and repair factor): implicated via orthology, IEA based on RAD4 (Sce), xpc-1 (Cel) | implicated, IAGP PMID:8298653
- XPA (XPA, DNA damage recognition and repair factor): implicated, IAGP PMID:2234061 | implicated via orthology, IEA based on xpa-1 (Cel)
- ERCC3 (ERCC excision repair 3, TFIIH core complex helicase subunit): implicated, IAGP PMID:16947863 | implicated via orthology, IEA based on SSL2 (Sce), hay (Dme)
- DDB1 (damage specific DNA binding protein 1): implicated via orthology, IEA based on ddb-1 (Cel)
- ERCC5 (ERCC excision repair 5, endonuclease): implicated via orthology, IEA based on RAD2 (Sce), xpg-1 (Cel)
- ERCC4 (ERCC excision repair 4, endonuclease catalytic subunit): implicated, IAGP PMID:8797827 | implicated via orthology, IEA based on xpf-1 (Cel)
- POLH (DNA polymerase eta): implicated via orthology, IEA based on PolH (Dme), RAD30 (Sce)

Further genes annotated to more specific terms (2):
ERCC1 ERCC6

Identifier: DOID:0050427
Synonyms: Kaposi's disease; Kaposi disease
Parent terms: is a autosomal recessive disease; is a pre-malignant neoplasm; is a pigmentation disease; is a syndrome; is a photosensitivity disease; is a Skin Abnormalities; is a Genetic Skin Diseases; is a DNA Repair-Deficiency Disorders
Child terms with annotated genes: XFE progeroid syndrome (2); xeroderma pigmentosum group A (2); xeroderma pigmentosum group C (1); xeroderma pigmentosum group D (1); xeroderma pigmentosum group E (1); xeroderma pigmentosum variant type (1); xeroderma pigmentosum group F (1); xeroderma pigmentosum group G (1); xeroderma pigmentosum group B (1); De Sanctis-Cacchione syndrome (1)
